Gene set: neural crest cell differentiation
Species: Homo sapiens
Database: Harmonizome dataset GO Biological Process Annotations 2023
Description: The process in which a relatively unspecialized cell acquires specialized features of a neural crest cell. (Gene Ontology, GO_0014033)
Link: http://amigo.geneontology.org/amigo/term/GO_0014033
Set type: biological process
Association: gene-biological process associations from curated gene annotations
Measurement: association by literature curation

Genes (19):
TAPT1, NOLC1, CDH2, WNT8A, KLHL12, KBTBD8, ARB2A, LRP6, FBXL17, TCOF1, PDCD6, HTR2B, SOX8, MEF2C, NRG1, OTUD5, SNAI2, PEF1, CYP26C1
